Organism: Homo sapiens
Source: DisGeNET, all sources
Class: Mental or Behavioral Dysfunction

Score 0.3 or more (17):
- APP (amyloid beta precursor protein)
- TREM2 (triggering receptor expressed on myeloid cells 2)
- GRN (granulin precursor)
- MAPT (microtubule associated protein tau)
- NOTCH3 (notch receptor 3)
- PRNP (prion protein (Kanno blood group))
- PSEN2 (presenilin 2)
- CST3 (cystatin C)
- DNMT1 (DNA methyltransferase 1)
- CP (ceruloplasmin)
- HTRA1 (HtrA serine peptidase 1)
- FUS (FUS DNA/RNA binding protein)
- SLC6A3 (solute carrier family 6 member 3)
- TYROBP (transmembrane immune signaling adaptor TYROBP)
- CSF1R (colony stimulating factor 1 receptor)
- COL4A1 (collagen type IV alpha 1 chain)
- SLC9A8 (solute carrier family 9 member A8)

Score 0.1 to 0.3 (156):
APOE, PSEN1, SNCA, VCP, ITM2B, LRRK2, C9orf72, CHMP2B, SNCB, ATP13A2, FMR1, GBA1, SPAST, PINK1, NOS3, SERPINI1, TTR, ARSA, ATXN2, TBP, TMEM106B, ABCD1, OPA1, SNCAIP, NPC2,
WDR45, TRPM7, JPH3, C19orf12, ATP7B, DCTN1, ATN1, EIF4G1, HTT, HFE, IRF6, MECP2, MT-CO2, NAGLU, NPC1, PPP2R2B, SDHB, EPM2A, CTSF, CERS1, SPG21, CLN6, AARS2, CISD2, A2M,
ACHE, ADH1C, ASAH1, ATP6V1A, ATP6V1E1, BCHE, BDNF, SCARB2, CDR1, CHI3L1, ERCC8, CLN3, CRP, CSF2, CSTB, CYP27A1, ACE, TIMM8A, DGUOK, TYMP, ESR1, FTL, GBE1, GLUD2, GM2A,
HEXA, HLA-DQB1, IGFALS, IL1B, IL6, LAMC2, ATXN3, MPO, MT-ATP6, MT-TC, MT-CO1, MT-CO3, MT-CYB, MT-ND1, MT-ND5, MT-ND6, MT-TE, MT-TF, MT-TK, MT-TL1, MT-TQ, MT-TS1, MT-TS2, MT-TV, MT-TW,
NDP, NEFL, NR4A2, PRDX1, PDGFB, PLAU, POLG, PSAP, NECTIN2, ALDH18A1, ATXN8OS, SDHA, SDHD, SLC2A3, SOD1, TNF, WFS1, CUBN, XPR1, MATR3, DNM1L, TUBB4A, PNPLA6, TREX1, DNAJC13,
TARDBP, ATP6V0A2, SMUG1, BACE1, FBXO7, ATXN10, MMACHC, GIGYF2, RRM2B, MBTPS2, ADA2, RNF216, SMOX, VPS13C, APTX, VPS35, TWNK, PRDM8, GBA2, IRF2BPL, ROGDI, PANK2, DNAJC5, AMN, OSBPL1A,
PRICKLE1, KCTD7, SLC13A5, MCIDAS, NHLRC1, SDHAF1

Score below 0.1, mostly text-mined (643):
COMT, CLU, IGF1, IL1A, SERPINA3, MTHFR, PAEP, ALB, RUNX1T1, AKR1C4, ITIH4, LEP, NHS, PON1, CCL2, UBQLN2, DPP4, DYRK1A, GFAP, IDE, NRGN, SLC6A4, SORL1, ADIPOQ, ABCB6,
CIT, SIRT1, COPD, AGER, APOC1, BCL2, CHRNA4, CHRNA7, LRP2, SCD, ST3GAL4, TGFB1, AGPS, SQSTM1, ADAMTS2, TSHZ1, MCF2L, ALDH2, APOA1, CETP, CHAT, CYP2D6, CYP19A1, HTR6, IAPP,
ICAM1, IGF1R, IL1RN, IL10, MME, NDUFAB1, NGF, PRKN, SERPINA1, MOK, S100B, VCAM1, PLA2G7, SUCLA2, TOMM40, FASTK, WWC1, CPAT1, DHDDS, STH, BPIFA4P, ABCA1, ACTB, JAG1, AGTR1,
AKT1, APOB, ATM, ATP2B3, OPN1SW, DBN1, DLG4, DRD3, EPO, ESR2, FLNB, MTOR, GAP43, GCG, GLS, HSD11B1, HTR2A, IL18, INSRR, LPA, MAOA, MFGE8, MMP2, MMP3, MMP9,
NF1, NOS2, PAFAH1B1, SERPINE1, PDC, PDYN, ABCB1, PIN1, PPARG, RELN, RAB3A, REN, CCL4, CXCL12, SFTPC, SGCA, SHBG, SLC1A2, SLC1A3, SLC18A3, SNAP25, SNCG, STAR, THBS1, TIMP1,
TPI1, TRPM2, YWHAE, PICALM, PLA2G6, USO1, KL, AKAP6, GDF15, SIGMAR1, ABCA7, NXF1, SPTLC1, TXNIP, EBP, EDAR, PARK7, SF3B1, TGDS, SEC14L2, PART1, REM1, TBK1, ERVW-1, TET2,
SLC30A6, SLC17A7, ERVK-6, SPG11, CHRFAM7A, ASXL1, TAS2R62P, CHCHD10, MIR132, MIR155, MIR659, ERVK-20, ERVK-32, NAT2, ACTG1, ACTG2, ACY1, ADA, ADAM10, ADSL, AGT, AGTR2, AHR, AKR1B1, ALK,
BIN1, ANGPT1, ANXA1, APOC3, ATP7A, ATR, BACH1, BAX, BCL2A1, DST, BRCA1, BRCA2, TSPO, SERPING1, CA11, CASP1, CASP2, CASP6, CAV1, CBS, FLVCR2, CD4, CD14, CD38, CDKN1A,
CDR2, CEACAM5, CEBPB, CECR, CGA, CEACAM3, CEACAM7, CHD2, CHIT1, CHM, CHRM1, CHRNB2, TPP1, CCR5, CNR1, COL4A2, CPE, CREB1, CRYGD, CSF3, CSPG4, CTSB, CTSD, CUX1, DAG1,
DIH1, DLD, SARDH, DPP6, DRD2, DSC3, DSPP, E2F1, ECE1, EDN1, EEF1A2, EGFR, EIF4G2, ELF3, EPHX2, F2RL1, F11, FANCD2, PTK2B, FANCB, FDXR, FOXO3, FLT1, FN1, FOLH1,
G6PD, GAPDH, GDF1, GDNF, GH1, GHR, CBLIF, GCLC, GLP1R, GLRA2, GPR39, GRK5, GPX1, GPX4, GRIN2B, NR3C1, GSK3B, GYPC, HARS1, HDAC2, HGF, HHEX, HLA-C, HMGB1, HMOX1,
HP, HSF1, HSPG2, HTR1A, IDH1, IDH2, IFNG, IGF2, IGFBP2, IGFBP3, IKBKB, IL4, IL6R, IL7, CXCL8, IL9, IL12A, IL12B, IL13, IL15, IL17A, CXCL10, INPP5D, INSR, IRS1,
ITGB2, KNG1, LAD1, RPSA, LIMK1, LMNA, LPL, LRP5, LRPAP1, LY6E, MAP2, SMCP, MDM2, MDM4, MEF2C, MSD, MSMB, MTR, MYLK, NDUFS3, NFIA, NFATC3, NFIB, NFIC, NFIX,
NINJ2, NOS1, NOTCH4, NPTX2, NTRK2, NTS, OXT, P2RY11, P4HB, PEBP1, REG3A, PAWR, SERPINA5, PDE9A, SLC26A4, PENK, PER1, PFN1, PGF, PIK3CA, PIK3CB, PIK3CD, PIK3CG, PITX2, PITX3,
PKNOX1, PLAUR, PLD1, PLP1, PNN, POLE, PON2, PPARA, PPP3CA, PREP, PRKAR1B, PRKCB, MAPK1, MAPK3, PSPN, KLK7, KLK10, PSG2, PSMD2, PSMD7, PSPH, PTH, PTGS2, PTHLH, PTK2,
PZP, RAP1GDS1, PLAAT4, RBP4, RCN1, REG1A, BRD2, RPL29, ATXN1, CCL3, CCL11, CCL21, CX3CL1, SEL1L, SELE, SELP, SET, SFPQ, SRSF5, SLC5A2, SMARCA1, SMPD1, SNTA1, SOD2, SORD,
SPP1, SREBF1, SST, ST13, STAT1, STC1, STXBP3, SULT1A1, SYP, TAC1, TBCA, TCEA1, TFAM, TFPI, TGFB2, THOP1, TIMP2, TIMP4, TLR2, TLR4, CLDN5, TNNI3, TP53, TPO, HSP90B2P,
TSC2, TYMS, TYRP1, UBB, UBE2H, UCHL1, UGCG, NR1H2, UROD, VLDLR, VWF, LRP8, CXCR4, DEK, TFEB, NTT, NUP214, FGF23, CNSN, COLQ, FZD4, SRPX, BHLHE40, STK16, TP63,
FADD, NR1I2, SYNJ1, WASF1, F2RL3, HGS, ARHGEF2, SLC33A1, LGI1, TAOK2, LIPG, GRAP2, FHL5, ATG5, CCL4L2, H6PD, CYTIP, ABCG1, RAPGEF5, LRRC37A, RBM8A, CCS, GNE, WASF2, MPZL2,
RABEPK, RIDA, LANCL1, SPON1, CFDP1, OLFM1, CRTAP, NES, PPARGC1A, EBNA1BP2, SDS, CNMD, ADAMTS13, WDHD1, WIF1, ACOT7, FASTKD2, SIRT2, NBEAL2, PHLPP1, ASTN2, TRIM2, UBR4, NCSTN, CABIN1,
LPAR3, PADI4, RIGI, KLHDC2, CD2AP, QPCT, BRI3, GCA, TPSG1, PRDX5, BACE2, SH2B1, LRP10, PTPN22, FBXW8, HSPB8, SEZ6L2, SLC17A5, CYFIP2, GLS2, SIT1, HPGDS, PYCARD, CD274, KCNIP3,
NOX4, DELEC1, IL22, GEMIN4, TNNI3K, SAR1B, CHCHD2, PLA1A, UBR5, WWOX, INPP5K, POLE3, DNAJC10, DYM, INTS11, MARCHF1, SLC52A1, ADI1, ATF7IP, MBD5, USE1, ASAH2, RETN, FMN2, CHPT1,
ACKR3, PDXP, SLC17A6, TIGAR, MCOLN1, AICDA, PLEKHG5, KIDINS220, HAMP, ACE2, LGR6, CLSTN2, ABCG4, ROBO3, HHIP, CIAO3, CSMD1, WNK1, UBE2Z, FTO, DHX40, EHMT1, RIN3, NAA50, PPP1R2C,
COL25A1, SHANK3, ATPAF2, TMEM54, NLRP3, CSMD2, ESCO1, MRGPRX3, MRGPRX4, SLCO6A1, GPR151, BPIFA2, CACUL1, TOM1L2, OXER1, PTCRA, GPRC6A, FNDC5, ANKK1, PCSK9, MRGPRX1, HCCAT5, ARMH1, NANOS3, ACTBL2,
PWAR4, GSTK1, SERPINA13P, CCL4L1, MIRLET7B, MIR106B, MIR107, MIR125A, MIR181C, MIR195, MIR206, MIR21, MIR210, MIR212, MIR223, MIR29A, POTEKP, VN1R17P, GPR166P, PLF, MIR384, BDNF-AS, MIR193B, NPS, POTEM,
LOC643387, LINC00273, RUMY2, RUMY1, AD10, ZGLP1, AD11, MCI2, AD16, MIR2113, FAS-AS1, FPGT-TNNI3K, ERVK-18, PGR-AS1, TREM2, MTCO2P12, H3P28, H3P11

Disease: Dementia
UMLS: C0497327
